FOXK1 (forkhead box K1)
Homo sapiens, DoRothEA, low-confidence levels D and E

Confidence scale: A (highest, curated) to E (lowest, predicted from motifs or co-expression)

Confidence D, positive mode of regulation (85):
MCM2 WDR74 AC074212.6 BACH2 MXD4 CTD MNT ISY1 TIPIN ACAD8 CNPY2 POLR2K HOXB6 HSPA9 UBFD1 PIK3IP1 BAHCC1 FAF1 STK11 RNU2-1 HBP1 ZNF383 IGFLR1 CITED2 HOXC4
ZNF608 AC142472.6 DUS3L XRN1 CSDE1 ZNF585B TFDP2 SMARCAD1 PNRC1 KDM6A CIC NEK7 RPL22 NFIB UBALD2 STAG2 ETV1 WDR4 HOXA9 ARID5B CLP1 KLHL24 ELF2 SUPV3L1 CALD1
EARS2 GPBP1L1 CREB3L4 TAF12 CREBRF GPR146 TIA1 RNF44 SAP30 UBE2B COQ8A ZNF250 BCL2L11 FUZ ALG3 NR1D1 ESYT1 EYA3 DNAJB12 UBB SLC1A5 DNAJB6 ZCCHC8 POLR3E TLE3
SNORD118 TCP11L2 ARRDC3 RPA3 PKN2 AKIRIN2 TFAP4 TTI2 ATP5PF MAP1LC3B
